# abnormality of the radius

Organism: Homo sapiens
Source: Harmonizome dataset HPO Gene-Disease Associations
Set type: phenotype
Association: gene-phenotype associations by mapping disease genes to disease phenotypes
Measurement: association by data aggregation

An abnormality of the radius. (Human Phenotype Ontology, HP_0002818)

Genes (126):
A2ML1, ASXL1, ATR, B2M, B3GALT6, B3GAT3, B4GALT7, BAZ1B, BCOR, BRAF, BRCA2, BRIP1, CANT1, CCNQ, CD96, CHD7, CHN1, CHRNG, CHSY1, CLIP2, COL11A1, COL27A1, COLEC11, CREBBP, CYP26B1,
DHCR7, DHODH, DLX3, EIF4A3, ELN, ERCC1, ERCC4, ESCO2, EXT1, EXT2, FANCA, FANCB, FANCC, FANCD2, FANCE, FANCF, FANCG, FANCI, FANCL, FANCM, FGF10, FGF9, FGFR1, FGFR2, FGFR3,
FKBP10, FLNA, FLNB, GDF5, GPC6, GSC, GTF2I, GTF2IRD1, HDAC8, HOXA11, HOXD13, IFITM5, IHH, KAT6B, KIF22, KRAS, LIMK1, LMBR1, LMX1B, LRP4, MASP1, MIPOL1, MMP13, MMP9, MYH3,
NIPBL, NOG, NOTCH2, NPR2, NRAS, P3H1, PALB2, PCNT, PDE4D, PIEZO2, PITX1, POR, PRKAR1A, PTDSS1, PTPN11, RAD21, RAD51C, RAF1, RBM10, RBM8A, RECQL4, RFC2, RIT1, RPL26, RPS19,
SALL4, SCARF2, SEMA3E, SETBP1, SF3B4, SHOX, SKI, SLX4, SMC1A, SMC3, SOS1, TBL2, TBX15, TBX22, TBX3, TBX5, TGFB1, TNNI2, TNNT3, TPM2, TRIP11, TWIST1, WNT7A, XYLT1, ZBTB16,
ZIC3

Link: http://compbio.charite.de/hpoweb/showterm?id=HP:0002818
